# SM3R.aaa

Organism: Caenorhabditis elegans
Source: WormBase anatomy annotations

post-embryonic cell of pedigree SM3R.aaa

Genes expressed here (1):
- dig-1 (Mesocentin): WBPaper00028377

Identifier: WBbt:0007348
Parent terms: is a post-embryonic cell
